Organism: Homo sapiens
Source: miEAA, miRPathDB GO Cellular component mature

microRNAs (8):
hsa-let-7a-2-3p hsa-let-7g-3p hsa-miR-146a-5p hsa-miR-192-5p hsa-miR-193b-3p hsa-miR-215-5p hsa-miR-520d-5p hsa-miR-524-5p

microRNA set: lateral element
